PBX1 (Homo sapiens): relations recorded in MSigDB transcription factor motif sets

PBX1 controls expression of A1BG; ABCB5; ABHD3; ABRAXAS2; ACYP2; ADAMTS6; ADCYAP1; AK8; AKAP12; ALDH16A1; AMBN; ANGPT1; ANKRD2; AP1G2; AQP5; AQP9; ARHGAP15; ARSG; ATG2B; AXIN2; BCL9; BDNF; BEND4; BEST4; BMPR1B.
PBX1 controls expression of BNC2; C19orf33; CACNA2D3; CALCR; CALD1; CAMK1G; CAMK2D; CARTPT; CBLN1; CCDC60; CCER1; CCL11; CCND1; CCND2; CCNG1; CD226; CD58; CD68; CDHR5; CDIN1; CDK19; CEACAM19; CELF4; CFB; CHAT.
PBX1 controls expression of CHD2; CIAO2A; CIB3; CNOT7; CNTLN; COL16A1; COL4A3; COL4A4; COL4A5; COL4A6; COMMD3; CPB1; CPNE1; CRNN; CSF2; CSRNP3; CWC15; CYB5R2; DAB1; DCDC1; DCX; DDX6; DLG2; DLX1; DMD.
PBX1 controls expression of DPYD; DRG1; DUSP10; DUSP5; EBF2; EDEM3; EEF1A2; EFNA5; EGR3; EHD4; ELAVL2; EMCN; EML1; EMX2; ERBB4; ERG; FANCB; FBXO11; FEZ1; FGF13; FGF5; FGF8; FNDC7; FUT11; GABARAP.
PBX1 controls expression of GDF7; GEMIN4; GEN1; GNAO1; GPC4; GPHB5; GPX1; GRIK4; GSK3B; HCFC1R1; HDAC9; HES1; HHEX; HIBADH; HLA-DOB; HNF4G; HNRNPUL1; HOXA11; HOXA2; HOXA3; HOXB2; HOXB8; HOXB9; HOXC11; HOXD10.
PBX1 controls expression of HOXD13; HOXD8; HOXD9; ID2; IGF2; IGF2-AS; IL1RAPL1; IL7; IP6K2; IRAG1; IRF9; IRX4; JADE2; JARID2; JUNB; KATNAL2; KCNA3; KCTD15; KHDRBS1; KIF19; KITLG; KLF9; KRT85; KTN1; LEF1.
PBX1 controls expression of LIF; LIM2; LIPC; LMOD1; LRCH2; LRMDA; LTBP1; LUC7L3; MAP2K5; MBNL1; MCTS1; MEF2C; MEIS2; MGAT5B; MITF; MMP1; MOSPD2; MR1; MRPS18B; MRPS6; MSL2; MTSS1; MYF6; MYL2; MYT1.
PBX1 controls expression of NANOS1; NAP1L2; NDP; NDST4; NEDD4L; NEUROG3; NFIB; NHLH2; NLK; NOG; NOSIP; NOTCH2; NOTCH2NLA; NR2C2AP; NR6A1; NSD1; NUDCD1; NVL; OLFML3; ONECUT2; OSBPL7; OTP; OTX2; PABPN1; PAPPA.
PBX1 controls expression of PAX3; PBXIP1; PCDH10; PCDH7; PDZRN4; PGM1; PHACTR3; PHF21A; PHF23; PITX2; PNOC; PPM1D; PPM1L; PPP1R10; PPP3CB; PRDM13; PRDM8; PREX2; PRICKLE2; PRL [PMID 9722596]; PRPF38B; PRR34; PRRG4; PTHLH; PTPRC.
PBX1 controls expression of PTTG2; RARB; RAVER1; RBFOX2; RC3H2; REEP4; REV1; RFX4; RHOB; RIMS2; RNF128; RNF43; ROBO3; ROPN1; RPA3; SALL1; SCHIP1; SCN7A; SCP2D1; SCRT2; SCT; SDCCAG8; SEPHS2; SERPINI2; SH3D21.
PBX1 controls expression of SHC3; SIKE1; SIRT6; SIX1; SIX6; SKIDA1; SLC10A2; SLC13A1; SLC17A6; SLC18A2; SLC2A14; SLC43A3; SLC6A9; SLITRK2; SLK; SMAD1; SMC6; SMTN; SNX1; SOX6; SP3; SPACA9; SPX; SREK1; SRSF7.
PBX1 controls expression of SST; STAC2; STAG2; STAT5B; STMN1; STT3B; SUPT16H; SWAP70; SYT1; SYT4; TAB3; TAFA1; TAPBP; TBL1X; TBL1Y; TBR1; TCF21; TCF7; TECTA; TFDP2; TFR2; THOC6; THRA; TIMM10B; TINAG.
PBX1 controls expression of TLE1; TLE4; TLK1; TLX1; TMOD3; TOB1; TRERF1; TRIB2; TSHZ2; TTR; UCKL1; USO1; USP47; UTS2R; VAX1; VPS37A; VXN; WDR1; WDR49; WFDC2; WNT9B; XCL1; XCL2; YWHAZ; ZBED10P.
PBX1 controls expression of ZBTB18; ZBTB40; ZFHX3; ZFP36L1; ZFPM2; ZHX2; ZIC1; ZIC2; ZIC4; ZMIZ1; ZNF143; ZNF503; ZNF532; ZNF711; ZNHIT2.
PBX1 has its expression controlled by ALX1; CDC5L; EGR1; FOXF2; FOXJ1; FOXJ2; FOXO4; GFI1; GTF2A1; GTF2A2; HMX1; KLF12; MAZ; MYB; PAX4; PITX2; POU2F1; RUNX1; SOX9; SPI1; STAT4; STAT5A; TEF; TRAF4; VDR.
PBX1 has its expression controlled by ZEB1.